Gene list: MSc/SK/High/>2/>Median/CRC/NoBenign
Species: Homo sapiens
Database: Enrichr library Enrichr Users Contributed Lists 2020
Set type: gene lists contributed by users
Resource: https://maayanlab.cloud/Enrichr

Genes (50):
- MAPK1 (mitogen-activated protein kinase 1)
- NET1 (neuroepithelial cell transforming 1)
- AOC1 (amine oxidase copper containing 1)
- COQ8A (coenzyme Q8A)
- PIM2 (Pim-2 proto-oncogene, serine/threonine kinase)
- NUDT1 (nudix hydrolase 1)
- PIAS1 (protein inhibitor of activated STAT 1)
- HNRNPL (heterogeneous nuclear ribonucleoprotein L)
- SNRPD2 (small nuclear ribonucleoprotein D2 polypeptide)
- KIF9 (kinesin family member 9)
- GLMP (glycosylated lysosomal membrane protein)
- ADK (adenosine kinase)
- ABCB6 (ATP binding cassette subfamily B member 6 (LAN blood group))
- IGF2R (insulin like growth factor 2 receptor)
- FKBP8 (FKBP prolyl isomerase 8)
- WDR5 (WD repeat domain 5)
- RBM38 (RNA binding motif protein 38)
- SCMH1 (Scm polycomb group protein homolog 1)
- PAXBP1 (PAX3 and PAX7 binding protein 1)
- LGALS3 (galectin 3)
- DTYMK (deoxythymidylate kinase)
- PLCB3 (phospholipase C beta 3)
- SUPT5H (SPT5 homolog, DSIF elongation factor subunit)
- EPHA2 (EPH receptor A2)
- AOC3 (amine oxidase copper containing 3)
- JAK1 (Janus kinase 1)
- SIGIRR (single Ig and TIR domain containing)
- FLNA (filamin A)
- WDR18 (WD repeat domain 18)
- OTUD7B (OTU deubiquitinase 7B)
- EPHB4 (EPH receptor B4)
- TP53 (tumor protein p53)
- PTPN9 (protein tyrosine phosphatase non-receptor type 9)
- ALDH1A2 (aldehyde dehydrogenase 1 family member A2)
- GNPDA1 (glucosamine-6-phosphate deaminase 1)
- CCNG1 (cyclin G1)
- CTBP2 (C-terminal binding protein 2)
- GMPR2 (guanosine monophosphate reductase 2)
- ID1 (inhibitor of DNA binding 1)
- CAPN2 (calpain 2)
- BIRC8 (baculoviral IAP repeat containing 8)
- GALK1 (galactokinase 1)
- JUP (junction plakoglobin)
- POLD3 (DNA polymerase delta 3, accessory subunit)
- RIPK1 (receptor interacting serine/threonine kinase 1)
- SLC25A29 (solute carrier family 25 member 29)
- XIAP (X-linked inhibitor of apoptosis)
- TGFBI (transforming growth factor beta induced)
- HK1 (hexokinase 1)
- HUWE1 (HECT, UBA and WWE domain containing E3 ubiquitin protein ligase 1)
